Heterogeomys hispidus: curated Gene Ontology annotations
Source: UniProt-GOA
Evidence codes: ISS sequence or structural similarity

cytochrome-c oxidase activity (molecular function, GO:0004129)
- MT-CO1 (Cytochrome c oxidase subunit 1): enables, ISS; contributes to, ISS

mitochondrial inner membrane (cellular component, GO:0005743)
- MT-CO1: located in, ISS

respiratory chain complex IV (cellular component, GO:0045277)
- MT-CO1: part of, ISS
